Organism: Homo sapiens
Source: ChEA3 tissue library, innate immunity
Content: genes co-expressed with the factor in samples of this tissue

Co-expressed genes (299):
INAVA, HMGA1, OTX1, FOXJ3, MAGEB2, SQLE, PRAME, XAGE1A, XAGE1B, DCAF12L1, NTSR1, PPFIBP1, PCDHGA11, PRR32, NFYC, ZFP69B, C3orf80, YBX1, SP9, SZT2, ZMPSTE24, TWIST1, AGT, AR, PEX5L,
TMTC1, CAP1, PINLYP, CYP19A1, ADCY8, NBPF4, SHANK1, NKX2-4, BARX1, SYNJ2, MTND2P28, CDK6, CTD-2620I22.2, RLF, CITED4, DYNLT5, HMGA1P1, PHLDA1, CSPG4P13, WT1, PRR16, MTSS1, SPRY2, ROBO4, NOMO1,
UCN2, TDO2, SPATA31F2P, RFX8, NKX6-1, KNOP1P1, SPATA31F3, KLHL38, DUSP7, LANCL3, RTL3, SHOX2, ASS1, ALX4, PRRC2C, SMAP2, FOXE1, TRPM8, COL9A2, ADAMTS8, PCDHB6, BHLHE22, PPP1R2P4, ZNF117, KCNQ4,
MID1IP1, SPA17, RGS13, ZNF280A, FOXL2, KRR1, GLUD2, LRRC3B, DUXAP9, P3H1, DMRT2, ZC3H11A, ISM1, PRRC2A, HDGF, CARS1P2, DMRT3, TTC29, RFX7, EP400, DUSP9, SH3RF1, RP11-726G23.10, SLC20A1, ATP8B2,
SPNS2, NXF3, YBX1P1, NT5C1A, PKDCC, KIF21B, CDH24, PCDHB8, RAB11FIP5, WDR26, FIBCD1, SLC20A2, OR7E7P, AC255361.1, FBXO32, CCL21, CMYA5, TRIM13, GPC3, PTGS1, TUT7, SLC39A14, TEX9, KDM4A, IRGQ,
AZU1, ULBP2, PCM1, APOC2, CPNE2, ADAM17, ADAMTS15, OLA1, SRCAP, FAM86B3P, PTPN7, CTC-471F3.5, PTPRB, UBAP2L, NRG1, FAM91A3P, MT-ND4, BMP8B, CTPS1, TBX18, ABCC6, ERLIN2, NOMO3, NT5E, EPRS1,
STK38L, CHSY1, MEF2D, PABPC4, TRERF1, SCMH1, TRIT1, OLIG2, MEIOB, DCAF10, RP5-1052I5.2, ZFP69, RARG, CSPG4, IGFBP3, EI24, PCDH20, RP3-342P20.2, RASGRF1, IRX3, RP11-347H15.1, HUWE1, SLC17A7, TSHZ1, CACNA1E,
RBM26, SP1, AL589743.1, FAM216B, KCNN2, MT-ND1, POM121, ZNF684, ALG1L13P, STT3A, DUXAP8, ANKRD28, DOCK6, TMEM215, S100A16, USP53, HS2ST1, CDK20, GGTLC4P, RP11-403I13.9, PDP2, VAV3, MLNR, MAP3K7CL, POLR3D,
PTPRK, WIPF3, RP11-550F7.1, RP11-685B14.3, GATAD2B, NKX3-2, MLXIPL, RPL32P3, PPT1, RP11-3J10.7, KHDC4, NBPF6, MFSD2A, HDAC9, MT-ND2, DNM1, DOCK5, ARAP3, APOC4-APOC2, AL365181.1, CDK19, NBPF22P, TCERG1, UCHL5, POM121C,
MYEOV, U2SURP, XRCC1, SETDB1, RABL2A, ERMAP, OR7E94P, SYNCRIP, ALKAL1, BAHCC1, FANCE, RPRD2, SLC22A31, SPATA9, UBAP2, SRP72, CCAR1, XK, RP11-488L18.4, ATXN2, EXO5, ZNF697, COL6A1, CBL, EDEM3,
ZNF621, RAB3GAP2, UBE2V1, VSIG2, THOC2, ISL2, GTF3C1, NOS2, MORC2, RBM28, RGS16, GTF2IP20, FASN, TRHDE, FOXD1, TBL2, MDN1, HYOU1, PRR12, EIF4G2, USP49, RECK, TMPRSS11F, BRD2, GON4L,
SGIP1, ITGA6, SPOCK1, PRDM10, PTP4A3, MCFD2, MYO6, FAM193A, ITGA5, ENTR1P2, RUSF1, LARS1, TMT1B, SRRM1, SPDYE16, TMEM184C, GTSF1, PHF12, PRRG1, SLC35E1, KMT2D, RPS6KA2, RP11-201K10.3, KIF17

Transcription factor: SATB2 (SATB homeobox 2)
